Organism: Pseudomonas aeruginosa PAO1
Source: Gene Ontology annotations
Aspect: molecular function
Evidence codes: IBA biological aspect of ancestor; IEA electronic annotation

Genes annotated directly (1):
- pnp (polynucleotide phosphorylase): enables, IEA; IBA

GO term: polyribonucleotide nucleotidyltransferase activity
Catalysis of the reaction: RNA(n+1) + phosphate = RNA(n) + a nucleoside diphosphate.
Identifier: GO:0004654
Parent terms: is a nucleotidyltransferase activity
